Organism: Mus musculus
Source: Mouse Genome Informatics, Mammalian Phenotype annotations of single-gene genotypes

Genes whose perturbation gives this phenotype (5):
- Amer1 (APC membrane recruitment 1): Amer1<tm1.2Nbar>/Y PMID:21571217; Amer1<tm1.2Nbar>/Amer1<+> PMID:21571217
- Pdgfra (platelet derived growth factor receptor, alpha polypeptide): Pdgfra<tm12.1Sor>/Pdgfra<+> PMID:19217431
- Ptch1 (patched 1): Ptch1<tm1Zim>/Ptch1<+> PMID:9585239; Ptch1<dl>/Ptch1<tm1Zim> PMID:23897749
- Grb10 (growth factor receptor bound protein 10): Grb10<Gt(Betageo)1Ward>/Grb10<Gt(Betageo)1Ward> PMID:12829789; Grb10<Gt(Betageo)1Ward>/Grb10<+> PMID:12829789
- Igf2r (insulin-like growth factor 2 receptor): Igf2r<tm2Arge>/Igf2r<+> PMID:8806828; Igf2r<tm1Arge>/Igf2r<+> PMID:8806828; Igf2r<tm2Arge>/Igf2r<tm2Arge> PMID:8806828; 1 more

Further genes annotated to more specific terms (4):
- Igf2 (insulin-like growth factor 2)
- Pdpn (podoplanin)
- Fes (Fes proto-oncogene, tyrosine kinase)
- Prl7b1 (prolactin family 7, subfamily b, member 1)

Phenotype: increased fetal size
larger proportions of a fetus compared to littermates (sensu Mus: from E14 through birth)
Identifier: MP:0004199
Synonyms: enlarged fetal size; enlarged foetal size; increased foetal size
Parent terms: is a abnormal fetal size
Child terms with annotated genes: increased fetal weight (6)
